Gene set: plasma membrane fusion
Species: Homo sapiens
Database: Harmonizome dataset GO Biological Process Annotations 2015
Description: The joining of two or more lipid bilayer membranes that surround a cell. (Gene Ontology, GO_0045026)
Link: http://amigo.geneontology.org/amigo/term/GO:0045026
Set type: biological process

Genes (15):
- ADAM2 (ADAM metallopeptidase domain 2)
- CATSPER1 (cation channel sperm associated 1)
- CD9 (CD9 molecule)
- CRISP1 (cysteine rich secretory protein 1)
- EQTN (equatorin)
- IZUMO1 (izumo sperm-oocyte fusion 1)
- IZUMO1R (IZUMO1 receptor, JUNO)
- MYMK (myomaker, myoblast fusion factor)
- NSF (N-ethylmaleimide sensitive factor, vesicle fusing ATPase)
- ROPN1B (rhophilin associated tail protein 1B)
- SERPINA5 (serpin family A member 5)
- SPAM1 (sperm adhesion molecule 1)
- SPESP1 (sperm equatorial segment protein 1)
- TIE1 (tyrosine kinase with immunoglobulin like and EGF like domains 1)
- TPST2 (tyrosylprotein sulfotransferase 2)
